# Abnormal chest sounds

Organism: Homo sapiens
Source: Enrichr library PheWeb 2019
Set type: genes mapped to variants associated with a trait
Resource: http://pheweb.sph.umich.edu/

Genes (14):
- RUNDC3B (RUN domain containing 3B)
- GNA11 (G protein subunit alpha 11)
- NRDC (nardilysin convertase)
- ABCB1 (ATP binding cassette subfamily B member 1)
- CRIM1 (cysteine rich transmembrane BMP regulator 1)
- SORBS1 (sorbin and SH3 domain containing 1)
- ADAM22 (ADAM metallopeptidase domain 22)
- EFHD1 (EF-hand domain family member D1)
- SLC25A40 (solute carrier family 25 member 40)
- TCIM (transcriptional and immune response regulator)
- DBF4 (DBF4-CDC7 kinase regulatory subunit)
- BMAL1 (basic helix-loop-helix ARNT like 1)
- LRFN3 (leucine rich repeat and fibronectin type III domain containing 3)
- AHI1 (Abelson helper integration site 1)
